# GABA receptor binding (GO:0050811)

Organism: Mus musculus
Source: miEAA, GO Annotations indirect mature

microRNAs (89):
- mmu-miR-1195
- mmu-miR-125a-5p
- mmu-miR-129-5p
- mmu-miR-1306-5p
- mmu-miR-136-5p
- mmu-miR-139-5p
- mmu-miR-142a-5p
- mmu-miR-146a-3p
- mmu-miR-149-5p
- mmu-miR-17-5p
- mmu-miR-181a-5p
- mmu-miR-1843b-5p
- mmu-miR-1894-3p
- mmu-miR-194-5p
- mmu-miR-1b-5p
- mmu-miR-204-5p
- mmu-miR-207
- mmu-miR-211-5p
- mmu-miR-223-3p
- mmu-miR-26a-5p
- mmu-miR-297b-3p
- mmu-miR-301b-3p
- mmu-miR-3065-5p
- mmu-miR-3082-5p
- mmu-miR-3089-5p
- mmu-miR-3097-3p
- mmu-miR-3098-5p
- mmu-miR-3108-5p
- mmu-miR-329-3p
- mmu-miR-340-5p
- mmu-miR-342-3p
- mmu-miR-343
- mmu-miR-344d-3p
- mmu-miR-344e-3p
- mmu-miR-3473b
- mmu-miR-3473c
- mmu-miR-34a-5p
- mmu-miR-34b-5p
- mmu-miR-34c-5p
- mmu-miR-362-3p
- mmu-miR-377-3p
- mmu-miR-381-3p
- mmu-miR-382-5p
- mmu-miR-384-3p
- mmu-miR-410-3p
- mmu-miR-425-5p
- mmu-miR-449a-5p
- mmu-miR-449b
- mmu-miR-449c-5p
- mmu-miR-466a-3p
- mmu-miR-466b-3p
- mmu-miR-466c-3p
- mmu-miR-466d-3p
- mmu-miR-466e-3p
- mmu-miR-466f-3p
- mmu-miR-466h-3p
- mmu-miR-466i-3p
- mmu-miR-466l-3p
- mmu-miR-466m-3p
- mmu-miR-466n-3p
- mmu-miR-466o-3p
- mmu-miR-466p-3p
- mmu-miR-466q
- mmu-miR-467f
- mmu-miR-467g
- mmu-miR-505-5p
- mmu-miR-5101
- mmu-miR-5113
- mmu-miR-5135
- mmu-miR-539-3p
- mmu-miR-539-5p
- mmu-miR-6516-3p
- mmu-miR-665-3p
- mmu-miR-669c-3p
- mmu-miR-669e-3p
- mmu-miR-669f-3p
- mmu-miR-672-3p
- mmu-miR-7018-3p
- mmu-miR-7023-3p
- mmu-miR-7068-3p
- mmu-miR-709
- mmu-miR-758-3p
- mmu-miR-759
- mmu-miR-760-5p
- mmu-miR-762
- mmu-miR-764-3p
- mmu-miR-7b-5p
- mmu-miR-804
- mmu-miR-879-5p
